Organism: Mus musculus
Source: miEAA, GO Annotations indirect mature

microRNAs (16):
mmu-miR-136-5p, mmu-miR-15a-5p, mmu-miR-181a-5p, mmu-miR-190a-5p, mmu-miR-200a-3p, mmu-miR-200b-3p, mmu-miR-223-3p, mmu-miR-26a-5p, mmu-miR-301b-3p, mmu-miR-324-3p, mmu-miR-425-5p, mmu-miR-466a-3p, mmu-miR-466d-3p, mmu-miR-541-5p, mmu-miR-7b-5p, mmu-miR-9-5p

microRNA set: ameboidal-type cell migration (GO:0001667)
